microRNA set: AAUGUCA
Species: Homo sapiens
Database: miEAA, miRBase Seed family mature

microRNAs (1):
hsa-miR-513b-3p
